Gene set: PMC8223069-Table1.xls-all-AAK1 AAK1
Species: Homo sapiens
Database: Enrichr library Rummagene kinases
Study: PMC8223069
Set type: gene sets mined from supplementary tables of open-access papers
Resource: https://rummagene.com/

Genes (1176):
OR6A2, KIF2A, COL6A5, N4BP1, TNFAIP6, S1PR3, DHRS3, HDAC9, CCR4, ITGA2B, POSTN, SPG21, TUBAL3, CYP2C19, ACSM3, F2, PSG9, PAK2, LMAN1, LCN2, GATA3, CXXC4, CXCR3, HSD17B1, SPRED2,
SCYL3, ZNF746, DNMT3B, ADAM22, PRKCQ, NIPSNAP3B, SYN1, PDZD11, APCS, SOX17, BLVRB, PDE4A, KLF8, RNASEL, S1PR1, LIPE, MYOM1, PIK3C2A, CASS4, RIN3, FGF16, CASP1, GBX1, DCBLD2, CABYR,
ITGAL, DPEP1, RNF207, PLA2G3, SLC2A3, CACNB1, PWP1, RGS5, NPFFR1, KIR3DL2, ABCA2, TRAPPC3, PPP2CB, YTHDF3, AKAP8L, CACNA1E, LIPG, WDR44, CD79A, LILRB1, CCNA2, MNT, TYW3, CYP2D6, CYP2C18,
ADRB2, CDADC1, GSC2, HMX1, MAPK10, RAC2, AKR1B1, EFHC2, UBE2N, PPIL2, ITIH2, TMPRSS9, ABI3BP, AHCTF1, ICAM1, DKK4, CYTH1, RFLNB, KIF5C, HSP90AA4P, GRB2, MDFI, KIR3DL3, LILRA4, POR,
PHAF1, LTF, PCSK2, SGIP1, IBA57, COL19A1, PLEKHB2, PSG7, TYMS, IDO1, GALK1, ZNF347, PTGIR, KIT, PPIA, EPX, EMX1, PRKCB, ACE, PDHB, STOM, ZMYM1, CDA, NR3C2, TMEM212,
EPHB4, HPGD, CUL1, ORC6, ADRA2A, PDPN, CEP57L1, TPI1, CYP2C9, HAGH, HTR2C, IGF1R, CNTNAP3B, PSPH, RPL12, CASR, CACNG2, DRD3, CLIP2, DDI1, GBA1, JAKMIP3, H1-5, RPS12, PTGDR2,
LILRA3, AKR1C3, DOT1L, SENP8, NR1H2, RNASE2, CYP11B1, KIR2DL3, GJA1, EPB41L1, GSK3A, MAP1A, CCR6, GSR, CTSB, BAG1, PLAAT3, TCF4, KIR2DL1, LILRA1, ZNF333, ALDH7A1, AMY1C, CD22, ERF,
PPCDC, NIPSNAP3A, MSLN, ST14, HCRT, PPBP, NPHS1, CRABP2, ZNF729, ADGRB3, TLCD4, AURKAIP1, CYP1A2, CYP2D7, NUTM2D, DNAJC1, ACACB, CETN2, HNMT, HOXA2, UPK1B, AURKA, SNRPA, ZBTB46, SLC9A2,
MFNG, PDE4DIP, PSME2, MAPRE3, DDX51, SERTM1, COL16A1, SLC35E3, MYOZ2, INTS13, TIMP3, HACE1, S1PR4, CDH26, RIT2, PEX12, AGXT, MAGI2, RASL12, BCHE, ZNF431, FARS2, XCL2, HDAC8, CTSL,
DMTF1, P2RY10, SLC15A1, NTF3, CA12, DHRS4L2, LSMEM1, HSDL2, ARIH2, BMP2, ZNF771, HSD17B13, KIR3DL1, IL4, QPCT, DECR1, CCND3, RDH14, NOP16, HSD17B11, MTHFD1, MGAT4C, AMY1A, ATAD2, PDYN,
DNAH9, OR5P2, LILRA6, CBR4, IL7R, RAB40AL, PTGS2, DNAI4, SERHL2, DLX2, ELAVL1, REG1B, PHF2, BLVRA, CYTH3, B3GLCT, GSTA1, DLST, ABHD8, OCM, HUS1B, THRAP3, S1PR5, RAG1, C1R,
CHIA, PLK1, MIF, SLC18A1, SOD2, HTR2B, F2RL1, RNF32, PDE4B, PTGDR, PTAFR, OPCML, PYGL, FDFT1, FGF1, CD3D, SELE, AHSP, HOATZ, ATIC, TP63, DHFR, CASP6, PIDD1, FABP5,
TRIM31, AMD1, PPID, CBR3, MCM3AP, ATOX1, CR1L, RRM1, ZC3H15, ZNF136, PPM1A, TBXAS1, NOS2, PPARA, C8B, MTAP, PTGER1, ZNF322, GSTT2B, QTMAN, CNR1, SMAD7, GYPC, GSTA3, ADH1A,
MAN1A1, NPRL2, FGFR2, R3HDML, EVI2A, SIM2, ZC3H11A, FGF10, ZC3H11B, RIMS1, MDM2, KIR2DS1, TPSAB1, MORC1, CEACAM21, PRKDC, MPV17L, CPLX2, RAB11A, CDKL1, PTGER4, LRRC4C, INSR, PTPN1, CHD9,
FGFBP1, ADRA2B, PSTPIP1, FNDC8, ENAH, HSP90AA1, CD46, SLC6A4, DHRSX, BTBD2, PPM1B, SLC7A6, ADRB3, ATP2C1, CCR9, PNP, JAM2, KRT7, UMPS, LGALS2, FUS, SLC11A2, MAN2A2, BDH2, LRTM3,
DCAF10, BAIAP3, MMP3, BST1, LIPC, EPHA2, IKZF3, RAC1, DISP2, PAX1, GLS, KLHL35, MAPK3, PPP1R2, NPY2R, AQP3, SELP, TMEM67, PSMD14, IL2, PSG8, PTK2B, APBA2, RLN1, BCAT2,
MMP8, KIR2DL4, LPCAT2, FGFR1, SLC30A10, SPAG8, CRTAM, CCSAP, LGALS7B, GLRA2, CHEK1, CCL24, IL7, PRKAB1, HSF4, ADARB1, ADH1C, CES1P1, ADRA1D, RMDN3, GH2, ADAMTS17, KLK1, BBLN, RNF40,
PLEKHB1, RDH11, FAM47E, PTGFR, ESF1, CDKN2A, PAH, BACE1, PLG, DDX11L8, THPO, UGT8, PSG3, ATP5F1EP2, APLP2, CFTR, PLXNA1, ACP3, EGFR, CASP8, CHIT1, KLHL9, MTMR12, GATA6, MMP9,
GSTP1, DKK3, ESR1, MAP3K7, EMC2, DHRS2, KIR2DS4, ATG2B, CLDN8, LONRF1, RTN4R, FABP4, AR, SP5, CCNT1, PRDX5, CLCN2, DDX41, CDH12, TYMP, TGM1, ITGBL1, TKTL1, PIK3R1, SBNO1,
REN, GMPR, DUSP5, MBL2, MMP13, MXRA8, CARF, PRKCA, VIPR2, PGR, SFTPB, SERPINE2, CRAT, HELQ, POFUT1, ZCCHC4, CYP4A22, RBP4, PNPLA6, KIR3DP1, MBLAC2, RBMX, COMP, SLC12A3, OMA1,
NCS1, CTSV, KIR2DP1, SERHL, ALB, TRIM2, MAPK1, ACE2, REG4, GCNT3, FABP3, TNFSF8, ZMYM2, OAT, MYO7A, ICOS, FCSK, FGF17, MFSD12, PCK1, ANXA5, SUPT20H, PIEZO2, CR1, LDB2,
GINS4, ADGRA1, TREH, ZNF235, RAB3C, GSTA2, HTR5A, ACOT7, SQLE, TLR9, CSNK2A3, AMY1B, NR1H4, MYCT1, AMY2B, MTO1, PRKG2, DHRS1, DAPK1, B3GALT1, NPFF, PSG1, CD163, ZNF493, SIGLEC5,
UNC119, PATE1, RDH8, NR1I3, PSG6, KEAP1, LYZ, KIR2DL2, MMP12, ATAD5, DPYSL4, GLI1, PAPOLB, NDUFC2, NEK10, SNN, CSH2, SIGLEC24P, PECR, LILRB5, PLCL1, LRTOMT, CDC14C, NCAM1, PNMA3,
DHRS4L1, GPC5, SLC14A1, NUTM2E, LPIN2, PGF, HOXA11, SCGN, NKX2-1, SPTBN1, SHBG, SERPINB3, HIPK3, SLC4A8, CYP17A1, MET, ARHGAP1, RAB18, CD48, CFAP65, DDX12P, VWF, CX3CL1, CSF2RB, ADRB1,
FKBP1C, HPGDS, SLC6A16, PVALB, TRPC4, MTIF2, CELA3B, F7, MS4A1, UNC5C, PPP2R5A, HYDIN, CSNK1G2, BRSK2, LARP4B, SULT2A1, ETFRF1, THAP3, FKRP, ESR2, KANK1, SERPINA6, ANKRD10, ITK, GEMIN5,
DZIP1, CD33, KCNA4, CDK7, GSTA5, GCNT2, PDPK1, OCM2, LRRN3, SULT2B1, ITPR2, LAMC2, ANG, AHCY, PRMT8, GIGYF1, NHLH1, RBM15, VAC14, PPP5C, REG1A, MTERF3, SP140, HSD17B8, RASSF8,
TTYH2, CARMIL2, RNASE3, SLC25A4, SORBS2, CELA3A, SLC2A4, NMNAT1, AFMID, UTP4, ANK1, HSD11B2, NHLH2, TMEM216, BBOX1, PPP1R18, OBSL1, TNNI3, BMP6, PAX2, FABP5P3, GPR65, ADAMTS6, XCL1, PLEKHA4,
YTHDF1, SLC9B1, MTMR6, EMILIN2, ALDOA, ISG20, ZNF600, LAMP5, FASLG, ICA1, DTYMK, SEMA4D, SYN3, RDH13, MRRF, DECR2, GSK3B, HSD11B1, BET1L, TREM1, SYCE2, CES1, LGALS7, PTPN11, KCNJ10,
CDK2, CTSK, PPP1R2B, KIF11, ZNF160, IMPDH1, BACE2, TRAT1, CASP3, MMP7, KIR2DL5B, CNTNAP3, CREG1, PDE4D, ARL5A, KYAT1, CDX4, DGCR2, NRAS, SYCE1L, IL18R1, ALAD, CEACAM1, GLIPR1, CALB1,
FGF18, FXYD7, CACNB2, PRKCH, HGF, RAB40B, ADAM12, METAP2, STK24, HSD3B2, MAT1A, ABO, DAPL1, EPHX3, FAM120A, PSMB8, LSS, RUNX3, GSTM5, NENF, CAMK2A, HBE1, HADH, CENPM, SOBP,
SIGLEC1, CRYBA1, AKR1C2, RORB, TMEM220, TRDMT1, LZTR1, AKAP4, CYP4A11, PSAP, AFF2, DPF1, KCNA3, TOMM70, DPP4, C8G, PLAU, TGFBR1, SDR16C5, GSTT2, MAOB, AMY2A, SIRT1, NLRP1, ADH1B,
PGLYRP1, KCND3, PAK1IP1, FAP, BSN, RAB40A, TSC2, BCL2L1, SIGLEC6, PIK3AP1, KIR3DS1, MUC4, NDUFAF7, MYRF, NNT, NUP188, CRISP1, PI15, ARHGEF37, DHRS7C, VIP, RORC, BMP7, DNAJC15, KDR,
SORD, DHRS7B, ME2, SYNE2, KLHL41, CTSS, TLL2, CD180, TMEM154, MMP2, TOMT, HUWE1, TRIM23, CDC14B, RC3H1, VASN, TTPA, ENPP4, PKN2, MAP3K4, PLA2R1, HK1, SRR, DUSP6, TRIM65,
AQP4, CCAR1, CBR1, ATP5F1E, SMPX, MTRR, CA1, WAS, AMIGO2, GC, SAMD4A, MERTK, GPI, FABP6, RXRA, STAT3, GCDH, HTR2A, RRP8, SLC34A1, EEA1, APLP1, DHFR2, KANK3, COL13A1,
RSPH3, YWHAE, NTRK2, TNK2, SPTLC3, GFAP, PLCE1, WDR37, AZGP1, EIF2B1, SYK, SIK2, ALDH2, CLEC1B, HSD17B14, RAI2, ITIH5, CDH22, KIR2DS3, CEACAM7, LILRA2, PPARGC1A, RSBN1L, SLC39A5, STARD13,
CTSD, HSDL1, RLN2, ATP11A, CLEC14A, NUTM2A, LCP1, AKR1C4, PAG1, CHRM2, AKR1C1, MPHOSPH8, SLC2A14, CHRM5, NDUFB7, TPD52L3, NDUFC2-KCTD14, BIVM, DRD1, OR2J2, PRKCD, DHODH, INTS15, RAB5A, PCDHB4,
SLC2A5, SLFN12L, GH1, TSC22D2, CNTNAP3C, GASK1A, TRA2A, PPP1R2P1, TAOK3, TIAL1, CSHL1, GATM, NFX1, TTC19, C1S, ROR2, ATP1A1, PPARG, LY96, GDNF, POP4, MED24, NR4A3, SIGLEC14, PLPPR4,
DCK, KMT2A, CACNA1B, CDKN2D, AKIRIN1, CORIN, ELL2, RBM3, SLC30A6, MAP4K4, LTA4H, INSL6, EPHX2, LILRB2, GLO1, ARTN, UBAP1, ARL15, RDH10, PTPRC, ADRA2C, TSPAN8, TMEM126B, ACLY, CNN2,
VPS53, TATDN1, PDE5A, PDE3B, FKBP1A, PHF8, PTPA, CDC42, OR2J1, LDHB, COQ9, PLA2G2A, CPNE4, TMOD3, PDK4, PLA2G5, SLFN12, FOLH1B, COL14A1, GLRA1, RETREG1, GALR2, TGFBR2, APOA2, HNF4G,
FURIN, THRA, PTGER3, MRPL53, SP140L, BIN1, DNM1, KIR2DL5A, CAT, EPSTI1, SLC38A4, DDX11, ENO2, CCR2, NUTM2B, JPH3, SERPINB4, ZNF665, MAF, GSTM1, EIF3D, KIR2DS2, IFT74, METAP1, MAPK12,
FDX1, THADA, GAS1, AMDHD2, PROP1, SLC4A3, CDHR5, VXN, OTC, CYP11B2, BTRC, PARP1, NOVA2, ZBTB16, AQP1, KIF27, PITPNA, ASB4, P2RX4, RORA, NFU1, LTB4R, ADRA1A, BLTP1, SEC14L2,
NUTM2G, THY1, NUTM2F, RHOJ, SOCS3, ADK, PNMT, CEACAM6, IL36R, OR2J3, VAMP3, CNTNAP4, GGPS1, CCNT2, CYTL1, COX7B2, RAPGEF2, GART, DST, GAR1, PTGER2, GPER1, CNTN5, UBE2H, PKIA,
TPSB2, DNMT1, CTSG, SERPINA1, NR3C1, FOLH1, RSKR, PLVAP, NOTCH3, CSNK2A1, DHRS4, CCDC191, PRND, SRC, SIGLECL1, IMPDH2, IGFBP6, PSG4, ARSA, SCFD1, PHC3, DIS3L2, DACH1, HSD3B1, HCK,
EGFL6, EPHB1, CEACAM5, CASP7, KIF13A, ARL8A, ARF1, CSH1, NPC1, ACKR3, MME, NOS3, HTR1B, JUN, PDE6A, CHRDL1, SYP, DBX2, ZBTB44, PDPK2P, MAPKAPK2, CFB, GOLGA7B, FAM47E-STBD1, TGM3,
ICAM2, ZAP70, NOS1, NADK, RARG, ELL, MRPS33, CA2, GMPPA, CPB1, COQ10A, B3GAT3, FABP7, DRD2, EMB, TNNC1, MAPK14, DHRS13, SLC13A1, SLC49A3, IGF1, ARF4, RBMS3, HTR6, INS,
MED16, CFD, SGCD, GNPDA2, PCP4, HMGCR, TP53TG5, HTR7, MRPL9, ESRRG, TLR2, SLC7A11, F10, TXNDC17, THRB, RDH12, GALE, TTR, UCK2, INPP5J, MAPK8, DCLK2, PTPN22, PNPO, PSMB5,
ARID4B, ZCCHC24, IMPA2, ADH5, SGCG, SIRT5, SERPINB2, MOAP1, SLC1A7, DDX6, MMRN1, ADGRG3, CFH, UBE2NL, GHRH, PDZD2, CMA1, FN1, HSPA8, DLGAP2, MIEN1, CYP2E1, UBE2E2, CEP85, KIR2DS5,
FNTA
